Organism: Schizosaccharomyces pombe
Source: PomBase single-locus phenotype annotations

Genes whose perturbation gives this phenotype (1):
- mmi1 (YTH family RNA-binding protein Mmi1): mmi1delta (deletion, Co-immunoprecipitation experiment) PMID:26942678

Phenotype: abolished CCR4-NOT complex binding
A molecular function phenotype in which CCR4-NOT complex binding by a gene product (usually a protein) in a mutant does not occur. The affected gene product may be encoded by the mutated gene, or by a different gene.
Identifier: FYPO:0005861
Synonyms: CCR4-NOT complex binding abolished
Parent terms: is a abolished protein-protein interaction; is a abnormal protein complex binding
